# Cysteine and methionine metabolism

Organism: Gallus gallus
Source: miEAA, KEGG mature

microRNAs (1):
gga-miR-1690-5p
